GTF2F2 (Homo sapiens): relations recorded in curated interaction databases

GTF2F2 interacts with ACSL3 (IntAct) [PMID 20195357]; ADARB1 (BioGRID) [PMID 32433965]; AHR (BioGRID/HPRD) [PMID 8794892]; AKR7L (BioGRID) [PMID 33961781]; ANAPC15 (BioGRID) [PMID 33961781]; ANLN (BioGRID) [PMID 33961781]; APEX1 (BioGRID) [PMID 34079125]; APP (IntAct) [PMID 20195357]; AR (BioGRID/HPRD) [PMID 9238003]; ARNT (BioGRID/HPRD) [PMID 8794892]; ASF1A (BioGRID) [PMID 34079125]; ATF2 (HPRD) [PMID 8628277]; ATF4 (BioGRID/HPRD) [PMID 9295363]; ATG16L1 (BioGRID) [PMID 30196744]; ATG3 (IntAct) [PMID 20195357]; ATG4B (BioGRID) [PMID 33961781]; ATP1A1 (IntAct) [PMID 20195357]; AURKA (BioGRID) [PMID 32989298]; BAG6 (IntAct/BioGRID) [PMID 17643375, 26496610]; BRD2 (BioGRID) [PMID 30554943]; BRD3 (BioGRID) [PMID 30554943]; BRD4 (BioGRID) [PMID 31239290, 32416067, 35987950]; CBLN4 (IntAct/BioGRID) [PMID 28514442, 33961781]; CCNH (IntAct) [PMID 33707221]; CDC23 (IntAct) [PMID 20195357].
GTF2F2 interacts with CDK7 (IntAct) [PMID 33707221]; CEBPG (HPRD) [PMID 8628277]; CENPA (BioGRID) [PMID 34079125]; CFAP141 (BioGRID) [PMID 33961781]; CLSTN1 (IntAct) [PMID 20195357]; COL8A1 (BioGRID) [PMID 33961781]; COX6C (IntAct) [PMID 20195357]; CRBN (IntAct) [PMID 20195357]; CREB1 (HPRD) [PMID 8628277]; CTDP1 (DIP/BioGRID) [PMID 17643375, 18562274, 35831314]; DDX23 (BioGRID) [PMID 34079125]; DHX15 (DIP) [PMID 18562274]; DYNLT2B (IntAct/BioGRID) [PMID 20195357]; EFTUD2 (BioGRID) [PMID 22863883, 28515276]; ERCC2 (IntAct/DIP) [PMID 27193682, 33707221]; ERCC3 (IntAct/DIP) [PMID 18562274, 27193682, 33707221]; ESF1 (IntAct) [PMID 20195357]; ESR1 (IntAct/BioGRID) [PMID 31527615]; EWSR1 (BioGRID) [PMID 24999758]; FAM177A1 (IntAct/BioGRID) [PMID 26186194, 28514442]; FBXW7 (BioGRID) [PMID 33658012]; FHL2 (IntAct/BioGRID) [PMID 32296183]; FOS (BioGRID/HPRD) [PMID 8628277]; GAGE2D (BioGRID) [PMID 33961781]; GAGE8 (BioGRID) [PMID 33961781].
GTF2F2 interacts with GNL2 (BioGRID) [PMID 33961781]; GPRC5A (BioGRID) [PMID 22939629]; GSK3A (BioGRID) [PMID 36736316]; GSK3B (BioGRID) [PMID 36736316]; GTF2A1 (IntAct/DIP) [PMID 27193682, 33707221]; GTF2A2 (IntAct/DIP) [PMID 27193682, 33707221]; GTF2B (IntAct/DIP/BioGRID/HPRD) [PMID 8662660, 16878124, 18562274, 26344197, 27193682, 33707221]; GTF2E1 (IntAct/DIP/BioGRID/HPRD) [PMID 7926747, 11113176, 25492609, 27193682, 33707221, 35831314]; GTF2E2 (IntAct/DIP/BioGRID/HPRD) [PMID 9677423, 11113176, 27193682, 33707221, 35831314]; GTF2F1 (BIND/IntAct/DIP/BioGRID/HPRD) [PMID 7827505, 7854423, 8662660, 11183778, 18562274, 24981860 and 6 more]; GTF2H1 (IntAct/DIP) [PMID 18562274, 33707221]; GTF2H2 (IntAct/DIP) [PMID 27193682, 33707221]; GTF2H3 (IntAct/DIP) [PMID 27193682, 33707221]; GTF2H4 (IntAct/DIP) [PMID 27193682, 33707221]; GTF2H5 (IntAct/DIP) [PMID 27193682, 33707221]; H2BC10 (BioGRID) [PMID 34079125]; H2BC4 (BioGRID) [PMID 34079125]; H2BC6 (BioGRID) [PMID 34079125]; H2BC7 (BioGRID) [PMID 34079125]; H2BC8 (BioGRID) [PMID 34079125]; H3-3A (BioGRID) [PMID 36089195]; H3-3B (BioGRID) [PMID 36089195]; H3C1 (IntAct/BioGRID) [PMID 29568061, 36089195]; H3C10 (IntAct/BioGRID) [PMID 29568061, 36089195]; H3C11 (IntAct/BioGRID) [PMID 29568061, 36089195].
GTF2F2 interacts with H3C12 (IntAct/BioGRID) [PMID 29568061, 36089195]; H3C2 (IntAct/BioGRID) [PMID 29568061, 36089195]; H3C3 (IntAct/BioGRID) [PMID 29568061, 36089195]; H3C4 (IntAct/BioGRID) [PMID 29568061, 36089195]; H3C6 (IntAct/BioGRID) [PMID 29568061, 36089195]; H3C7 (IntAct/BioGRID) [PMID 29568061, 36089195]; H3C8 (IntAct/BioGRID) [PMID 29568061, 36089195]; HECW2 (BioGRID) [PMID 24163370]; HMGA1 (IntAct/BioGRID) [PMID 18850631]; HTATSF1 (BioGRID/HPRD) [PMID 10454543]; IFI27L1 (BioGRID) [PMID 33961781]; INTS1 (DIP) [PMID 18562274]; INTS10 (DIP) [PMID 18562274]; INTS12 (DIP) [PMID 18562274]; INTS2 (DIP) [PMID 18562274]; INTS6 (DIP) [PMID 18562274]; IPO8 (IntAct) [PMID 20195357]; JPH3 (BioGRID) [PMID 33961781]; JUN (BioGRID/HPRD) [PMID 8628277]; KCNE3 (BioGRID) [PMID 33961781]; KIF21A (BioGRID) [PMID 35831314]; KLF5 (BioGRID/HPRD) [PMID 9089417]; LBH (BioGRID) [PMID 33961781]; LINC02910 (BioGRID) [PMID 33961781]; LMNA (IntAct/BioGRID) [PMID 22412018, 29568061].
GTF2F2 interacts with LTV1 (BioGRID) [PMID 35831314]; MAD2L1 (BioGRID) [PMID 33961781]; MAN1A2 (IntAct) [PMID 20195357]; MAPRE3 (IntAct/BioGRID) [PMID 32296183]; MAPT (IntAct) [PMID 35063084]; MED1 (BioGRID) [PMID 18391015]; MED10 (IntAct) [PMID 33707221]; MED11 (IntAct) [PMID 33707221]; MED14 (IntAct) [PMID 33707221]; MED15 (IntAct) [PMID 33707221]; MED16 (IntAct) [PMID 33707221]; MED17 (IntAct/DIP) [PMID 18562274, 33707221]; MED18 (IntAct) [PMID 33707221]; MED19 (IntAct) [PMID 33707221]; MED20 (IntAct) [PMID 33707221]; MED21 (IntAct) [PMID 33707221]; MED22 (IntAct) [PMID 33707221]; MED23 (IntAct) [PMID 33707221]; MED24 (IntAct) [PMID 33707221]; MED25 (IntAct) [PMID 33707221]; MED27 (IntAct/DIP) [PMID 18562274, 33707221]; MED28 (IntAct) [PMID 33707221]; MED29 (IntAct/BioGRID) [PMID 17643375, 33707221]; MED30 (IntAct) [PMID 33707221]; MED31 (IntAct) [PMID 33707221].
GTF2F2 interacts with MED4 (IntAct) [PMID 33707221]; MED6 (IntAct) [PMID 33707221]; MED7 (IntAct) [PMID 33707221]; MED8 (IntAct) [PMID 33707221]; MED9 (IntAct) [PMID 33707221]; MNAT1 (IntAct) [PMID 33707221]; MSX2 (BioGRID/HPRD) [PMID 9265625]; MYC (BioGRID) [PMID 30415952]; NAA40 (BioGRID) [PMID 33916271]; NAP1L1 (IntAct) [PMID 20195357]; NELFA (DIP) [PMID 18562274]; NELFB (DIP) [PMID 18562274]; NELFCD (DIP) [PMID 18562274]; NELFE (DIP) [PMID 18562274]; NSD2 (BioGRID) [PMID 31248990]; NTRK1 (BioGRID) [PMID 25921289]; OTX2 (BioGRID) [PMID 33961781]; PAEP (BioGRID) [PMID 33961781]; PFDN2 (IntAct) [PMID 20195357]; PGAM5 (IntAct/BioGRID) [PMID 30021884]; PITPNA (IntAct) [PMID 20195357]; PLEKHA4 (BioGRID) [PMID 31091453]; PML (BioGRID) [PMID 34795231]; POLR1G (BioGRID) [PMID 34079125]; POLR2A (IntAct/DIP/BioGRID) [PMID 3860504, 17643375, 18562274, 26344197, 27193682, 33707221 and 1 more].
GTF2F2 interacts with POLR2B (IntAct/DIP/BioGRID) [PMID 17643375, 18562274, 26344197, 27193682, 33707221, 35271311 and 1 more]; POLR2C (IntAct/DIP/BioGRID) [PMID 18562274, 27193682, 33707221, 35831314]; POLR2D (IntAct/DIP) [PMID 18562274, 27193682, 33707221]; POLR2E (IntAct/DIP/BioGRID/HPRD) [PMID 11278533, 18562274, 26344197, 27193682, 33707221, 35271311 and 1 more]; POLR2F (IntAct/DIP/BioGRID) [PMID 26496610, 27193682, 33707221]; POLR2G (IntAct/DIP/BioGRID) [PMID 17643375, 26496610, 27193682, 33707221, 35831314]; POLR2H (IntAct/DIP/BioGRID) [PMID 17643375, 18562274, 27193682, 33707221, 35831314]; POLR2I (IntAct/DIP) [PMID 27193682, 33707221]; POLR2J (IntAct/DIP/BioGRID) [PMID 15282305, 17643375, 18562274, 27193682, 33707221]; POLR2K (IntAct/DIP/BioGRID) [PMID 27193682, 33707221, 35271311, 35831314]; POLR2L (IntAct/DIP) [PMID 27193682, 33707221]; PRMT5 (DIP) [PMID 18562274]; PRPS2 (BioGRID) [PMID 33961781]; PSENEN (BioGRID) [PMID 33961781]; RECQL5 (DIP) [PMID 18562274]; RNF168 (IntAct) [PMID 20195357]; RPL27A (IntAct/BioGRID) [PMID 20195357]; RPL31 (BioGRID) [PMID 34079125]; RYBP (IntAct) [PMID 34316702]; SERBP1 (BioGRID) [PMID 33961781]; SERF2 (BioGRID) [PMID 33961781]; SET (BioGRID) [PMID 35831314]; SH3GL1 (BioGRID) [PMID 22863883]; SHLD1 (BioGRID) [PMID 30022168]; SHMT1 (BioGRID) [PMID 22863883].
GTF2F2 interacts with SLX4 (BioGRID) [PMID 37071664]; SPCS1 (BioGRID) [PMID 33961781]; SRRT (BioGRID) [PMID 26344197]; STK38 (IntAct) [PMID 20195357]; SUDS3 (BioGRID) [PMID 35831314]; SUMO1 (BioGRID) [PMID 33961781]; SUPT4H1 (BioGRID) [PMID 26344197]; SUPT5H (DIP/BioGRID) [PMID 18562274, 22939629, 26344197]; SUPT6H (DIP) [PMID 18562274]; SWSAP1 (IntAct) [PMID 31665741]; TAF1 (BIND) [PMID 12808131]; TAF10 (BioGRID) [PMID 10373431]; TAF4 (BioGRID) [PMID 10373431]; TAF5 (BioGRID/HPRD) [PMID 8758937, 10373431]; TASOR (IntAct) [PMID 20195357]; TBP (IntAct/DIP/BioGRID/HPRD) [PMID 8577725, 27193682, 33707221]; TCEA1 (IntAct/DIP/BioGRID) [PMID 9305922, 18562274, 27193682]; TCEAL7 (BioGRID) [PMID 33961781]; TF (IntAct) [PMID 20195357]; TIPARP (BioGRID) [PMID 35439318]; TMEM184A (IntAct/BioGRID) [PMID 28514442, 33961781]; TNFRSF1B (BioGRID) [PMID 33961781]; TRAM2 (HPRD) [PMID 14612417]; TRIM67 (BioGRID) [PMID 36215168]; UBE2O (BioGRID) [PMID 34921745].
GTF2F2 interacts with UBR5 (BioGRID) [PMID 26344197]; UBXN8 (IntAct) [PMID 20195357]; URI1 (IntAct/HPRD) [PMID 12737519, 20195357]; USP53 (BioGRID) [PMID 35654790]; VAV3 (IntAct) [PMID 20195357]; WDR77 (DIP) [PMID 18562274]; WWP2 (BioGRID) [PMID 31048545]; XPO1 (BioGRID) [PMID 26673895]; XRCC6 (BioGRID) [PMID 30585729]; YEATS4 (BioGRID) [PMID 20618999]; ZMYND19 (IntAct/BioGRID) [PMID 32296183]; ZNF330 (BioGRID) [PMID 34079125]; ZNF638 (IntAct) [PMID 20195357]; ZRANB1 (BioGRID) [PMID 35944360].
GTF2F2 is in a complex with BRCA1 (CORUM) [PMID 9159119]; CTDP1 (CORUM) [PMID 15282305]; ERCC2 (CORUM) [PMID 9159119, 9305922]; ERCC3 (CORUM) [PMID 9159119, 9305922]; GTF2B (CORUM) [PMID 9159119, 9305922, 15282305]; GTF2E1 (CORUM) [PMID 9159119, 9305922]; GTF2E2 (CORUM) [PMID 9159119, 9305922]; GTF2F1 (IntAct/CORUM) [PMID 9159119, 9305922, 9836642, 11183778, 14681455, 15282305]; GTF2H1 (CORUM) [PMID 9159119, 9305922]; GTF2H2 (CORUM) [PMID 9159119, 9305922]; GTF2H3 (CORUM) [PMID 9159119, 9305922]; GTF2H4 (CORUM) [PMID 9159119, 9305922]; MED21 (CORUM) [PMID 9159119]; POLR2A (CORUM) [PMID 9159119, 9305922, 15282305]; POLR2B (CORUM) [PMID 9159119, 9305922, 15282305]; POLR2C (CORUM) [PMID 9159119, 9305922, 15282305]; POLR2D (CORUM) [PMID 9159119, 9305922, 15282305]; POLR2E (CORUM) [PMID 9159119, 9305922, 15282305]; POLR2F (CORUM) [PMID 9159119, 9305922, 15282305]; POLR2G (CORUM) [PMID 9159119, 9305922, 15282305]; POLR2H (CORUM) [PMID 9159119, 9305922, 15282305]; POLR2I (CORUM) [PMID 9159119, 9305922, 15282305]; POLR2J (CORUM) [PMID 9159119, 9305922, 15282305]; POLR2K (CORUM) [PMID 9159119, 9305922, 15282305]; POLR2L (CORUM) [PMID 9159119, 9305922, 15282305].
GTF2F2 is in a complex with RPAP1 (CORUM) [PMID 15282305]; TBP (CORUM) [PMID 9159119, 9305922].